Organism: Homo sapiens
Source: Human Protein Atlas (part 1 of 2)

Genes (885):
- AAMP: (cell type enhanced, 240.4 nCPM)
- AATF: (cell type enhanced, 102.7 nCPM)
- ABCB8: (cell type enhanced, 113.1 nCPM)
- ABCD1 (ATP binding cassette subfamily D member 1): (cell type enhanced, 37.5 nCPM)
- ABCF1: (cell type enhanced, 126.8 nCPM)
- ABCF3: (cell type enhanced, 53.7 nCPM)
- ABHD11: (cell type enhanced, 149.4 nCPM)
- ABHD4: (cell type enhanced, 40.5 nCPM)
- ABHD5: (cell type enhanced, 685.1 nCPM)
- ABT1: (cell type enhanced, 116.3 nCPM)
- ABTB2: (cell type enhanced, 504.1 nCPM)
- ACADVL: (cell type enhanced, 828.1 nCPM)
- ACER2: (cell type enhanced, 241.5 nCPM)
- ACKR2: (cell type enhanced, 6.2 nCPM)
- ACOX3: (cell type enhanced, 151.9 nCPM)
- ACSS1: (cell type enhanced, 574.1 nCPM)
- ACTR1A: (cell type enhanced, 157.7 nCPM)
- ACTR6: (cell type enhanced, 134.3 nCPM)
- ADAM12: (group enriched, 617.3 nCPM)
- ADAMTSL4: (cell type enhanced, 104.9 nCPM)
- ADGRG1: (cell type enhanced, 218.1 nCPM)
- ADM: (cell type enhanced, 1452.7 nCPM)
- ADPRH: (cell type enhanced, 19.1 nCPM)
- ADRB1 (adrenoceptor beta 1): (cell type enhanced, 36.8 nCPM)
- AFF1: (cell type enhanced, 1153.9 nCPM)
- AK3: (cell type enhanced, 420.5 nCPM)
- AKIRIN2: (cell type enhanced, 267.7 nCPM)
- AKR1B1: (cell type enhanced, 2450.6 nCPM)
- AKR1B15: (cell type enhanced, 26.8 nCPM)
- AKT1S1: (cell type enhanced, 3.0 nCPM)
- ALAS1: (cell type enhanced, 420.3 nCPM)
- ALDH7A1: (cell type enhanced, 258.9 nCPM)
- ALG2: (cell type enhanced, 111.4 nCPM)
- AMZ1: (cell type enhanced, 72.8 nCPM)
- ANXA4: (cell type enhanced, 824.0 nCPM)
- ANXA5: (cell type enhanced, 1283.6 nCPM)
- ANXA6: (cell type enhanced, 277.8 nCPM)
- AP2A1: (cell type enhanced, 355.1 nCPM)
- AP2M1: (cell type enhanced, 600.4 nCPM)
- AP5B1: (cell type enhanced, 49.1 nCPM)
- APELA: (cell type enhanced, 40.6 nCPM)
- APEX2: (cell type enhanced, 53.6 nCPM)
- APLP2: (cell type enhanced, 1146.4 nCPM)
- APMAP: (cell type enhanced, 1001.3 nCPM)
- ARF1: (cell type enhanced, 897.8 nCPM)
- ARF4 (ARF GTPase 4): (cell type enhanced, 946.9 nCPM)
- ARFIP2: (cell type enhanced, 137.6 nCPM)
- ARG2: (cell type enhanced, 901.3 nCPM)
- ARHGAP24 (Rho GTPase activating protein 24): (cell type enhanced, 1428.6 nCPM)
- ARHGAP45: (cell type enhanced, 90.3 nCPM)
- ARID3A: (cell type enhanced, 783.4 nCPM)
- ARID3B: (cell type enhanced, 149.6 nCPM)
- ARID5B: (cell type enhanced, 1516.1 nCPM)
- ARRDC3: (cell type enhanced, 454.6 nCPM)
- ARSH: (cell type enhanced, 1.4 nCPM)
- ASNSD1: (cell type enhanced, 113.0 nCPM)
- ATG2A: (cell type enhanced, 95.2 nCPM)
- ATG9B: (group enriched, 393.3 nCPM)
- ATP10D: (cell type enhanced, 614.2 nCPM)
- ATP1A4: (cell type enhanced, 63.9 nCPM)
- ATP5F1B: (cell type enhanced, 1350.5 nCPM)
- ATP6AP1: (cell type enhanced, 230.7 nCPM)
- ATP6V0D1: (cell type enhanced, 418.0 nCPM)
- ATP6V0E1: (cell type enhanced, 1114.3 nCPM)
- ATP6V1C2: (cell type enhanced, 237.6 nCPM)
- ATP6V1E1: (cell type enhanced, 637.0 nCPM)
- ATP6V1G1 (ATPase H+ transporting V1 subunit G1): (cell type enhanced, 1074.7 nCPM)
- AUP1: (cell type enhanced, 264.6 nCPM)
- AVPI1: (cell type enhanced, 264.3 nCPM)
- AZIN1: (cell type enhanced, 448.5 nCPM)
- B3GNT3: (cell type enhanced, 88.6 nCPM)
- B3GNT5: (cell type enhanced, 320.7 nCPM)
- B4GALT3 (beta-1,4-galactosyltransferase 3): (cell type enhanced, 144.6 nCPM)
- BACE2: (cell type enhanced, 1235.3 nCPM)
- BAD: (cell type enhanced, 285.9 nCPM)
- BCAM (basal cell adhesion molecule (Lutheran blood group)): (cell type enhanced, 485.3 nCPM)
- BCAP31: (cell type enhanced, 628.4 nCPM)
- BCORL1: (cell type enhanced, 197.2 nCPM)
- BET1: (cell type enhanced, 163.5 nCPM)
- BEX3 (brain expressed X-linked 3): (cell type enhanced, 841.2 nCPM)
- BEX4: (cell type enhanced, 440.4 nCPM)
- BIN2: (cell type enhanced, 191.6 nCPM)
- BPGM: (group enriched, 559.2 nCPM)
- BRIX1: (cell type enhanced, 164.6 nCPM)
- BSG: (cell type enhanced, 1877.9 nCPM)
- BTG1: (cell type enhanced, 1705.8 nCPM)
- BTG3: (cell type enriched, 2124.9 nCPM)
- BZW2: (cell type enhanced, 1200.0 nCPM)
- C10orf95: (cell type enhanced, 52.2 nCPM)
- C14orf119: (cell type enhanced, 190.6 nCPM)
- C1GALT1: (cell type enhanced, 329.0 nCPM)
- C1orf115: (cell type enhanced, 245.9 nCPM)
- C1orf21: (cell type enhanced, 615.6 nCPM)
- C1QTNF1: (cell type enhanced, 69.4 nCPM)
- C2CD4D: (cell type enhanced, 13.4 nCPM)
- C8orf58 (chromosome 8 open reading frame 58): (cell type enhanced, 62.3 nCPM)
- CALHM4: (cell type enhanced, 104.4 nCPM)
- CALR (calreticulin): (cell type enhanced, 1173.6 nCPM)
- CANT1: (cell type enhanced, 132.8 nCPM)
- CAPN6: (cell type enhanced, 166.3 nCPM)
- CARD18: (cell type enhanced, 72.6 nCPM)
- CASTOR1: (cell type enhanced, 35.8 nCPM)
- CASTOR2: (cell type enhanced, 103.2 nCPM)
- CCDC28A: (cell type enhanced, 138.6 nCPM)
- CCNDBP1: (cell type enhanced, 1449.0 nCPM)
- CCNP: (cell type enhanced, 13.8 nCPM)
- CCNQ: (cell type enhanced, 128.6 nCPM)
- CCR7 (C-C motif chemokine receptor 7): (cell type enhanced, 575.9 nCPM)
- CCSAP (centriole, cilia and spindle associated protein): (cell type enhanced, 151.2 nCPM)
- CD164: (cell type enhanced, 886.2 nCPM)
- CD200: (cell type enhanced, 92.2 nCPM)
- CD274: (cell type enhanced, 72.9 nCPM)
- CD63: (cell type enhanced, 3670.6 nCPM)
- CDH5: (cell type enhanced, 126.4 nCPM)
- CDK2: (group enriched, 245.2 nCPM)
- CDKN1C: (cell type enhanced, 618.2 nCPM)
- CDO1: (group enriched, 715.7 nCPM)
- CDYL: (cell type enhanced, 434.5 nCPM)
- CEBPA: (cell type enhanced, 278.4 nCPM)
- CEBPB: (cell type enhanced, 1822.8 nCPM)
- CECR2: (cell type enhanced, 287.9 nCPM)
- CEP85: (cell type enhanced, 94.6 nCPM)
- CGA (glycoprotein hormones, alpha polypeptide): (cell type enriched, 124496.5 nCPM)
- CGB2: (cell type enriched, 9.3 nCPM)
- CGB3: (cell type enriched, 952.9 nCPM)
- CGB5: (cell type enriched, 19.5 nCPM)
- CGB7: (cell type enriched, 85.5 nCPM)
- CGB8: (cell type enriched, 41.4 nCPM)
- CHMP2A: (cell type enhanced, 612.4 nCPM)
- CHMP4B: (cell type enhanced, 602.6 nCPM)
- CHPF: (cell type enhanced, 376.0 nCPM)
- CHST12 (carbohydrate sulfotransferase 12): (cell type enhanced, 157.3 nCPM)
- CIAPIN1: (cell type enhanced, 132.8 nCPM)
- CKMT1A: (cell type enhanced, 109.3 nCPM)
- CKMT1B (creatine kinase, mitochondrial 1B): (cell type enhanced, 154.4 nCPM)
- CLEC1A: (cell type enhanced, 58.8 nCPM)
- CLEC20A: (cell type enhanced, 12.3 nCPM)
- CLIC3: (cell type enhanced, 2612.8 nCPM)
- CLIP1: (cell type enhanced, 1160.5 nCPM)
- CLMB (calcimembrin): (cell type enhanced, 145.9 nCPM)
- CLTA: (cell type enhanced, 1536.1 nCPM)
- CMAS: (cell type enhanced, 884.6 nCPM)
- CNNM2: (cell type enhanced, 379.9 nCPM)
- COBLL1: (cell type enhanced, 1496.7 nCPM)
- COLEC12: (cell type enhanced, 220.1 nCPM)
- COMMD8: (cell type enhanced, 131.9 nCPM)
- COMT: (cell type enhanced, 721.5 nCPM)
- COPE: (cell type enhanced, 668.5 nCPM)
- COQ10B (coenzyme Q10B): (cell type enhanced, 277.1 nCPM)
- COX6C: (cell type enhanced, 2329.3 nCPM)
- CPM: (cell type enhanced, 511.1 nCPM)
- CPT2: (cell type enhanced, 68.9 nCPM)
- CREB3L2 (cAMP responsive element binding protein 3 like 2): (cell type enhanced, 325.1 nCPM)
- CRH: (group enriched, 249.8 nCPM)
- CRYBA1: (cell type enhanced, 6.3 nCPM)
- CRYBG1: (cell type enhanced, 1007.5 nCPM)
- CRYBG2: (cell type enhanced, 120.1 nCPM)
- CSF2RA: (cell type enhanced, 523.6 nCPM)
- CSF3R: (group enriched, 3282.6 nCPM)
- CSH1: (group enriched, 794.4 nCPM)
- CSH2: (group enriched, 128.8 nCPM)
- CSHL1: (cell type enriched, 9.4 nCPM)
- CTSB: (cell type enhanced, 298.2 nCPM)
- CTSL: (cell type enhanced, 1915.0 nCPM)
- CYB5R1: (cell type enhanced, 388.8 nCPM)
- CYP11A1: (cell type enhanced, 371.8 nCPM)
- CYP19A1: (cell type enriched, 5387.9 nCPM)
- CYP2J2: (cell type enhanced, 311.7 nCPM)
- CYRIA: (cell type enhanced, 292.7 nCPM)
- CYTH2: (cell type enhanced, 175.6 nCPM)
- DAB2: (cell type enhanced, 941.8 nCPM)
- DAB2IP: (cell type enhanced, 174.8 nCPM)
- DACT2: (cell type enhanced, 258.8 nCPM)
- DAPK3: (cell type enhanced, 168.7 nCPM)
- DCTN6 (dynactin subunit 6): (cell type enhanced, 275.1 nCPM)
- DDA1: (cell type enhanced, 306.4 nCPM)
- DDB1: (cell type enhanced, 543.8 nCPM)
- DDOST: (cell type enhanced, 400.7 nCPM)
- DDX28: (cell type enhanced, 121.0 nCPM)
- DEDD2: (cell type enhanced, 211.3 nCPM)
- DEGS1: (cell type enhanced, 237.2 nCPM)
- DEPDC1B: (cell type enhanced, 191.7 nCPM)
- DEPP1: (cell type enhanced, 402.9 nCPM)
- DHCR7: (cell type enhanced, 86.2 nCPM)
- DHRS9: (cell type enhanced, 577.4 nCPM)
- DHX36: (cell type enhanced, 426.7 nCPM)
- DIAPH2: (cell type enhanced, 1294.5 nCPM)
- DIO3: (group enriched, 104.4 nCPM)
- DLX3: (group enriched, 111.3 nCPM)
- DLX5: (group enriched, 361.2 nCPM)
- DLX6: (cell type enhanced, 18.1 nCPM)
- DNAJB9: (cell type enhanced, 828.0 nCPM)
- DNMT1: (cell type enhanced, 382.2 nCPM)
- DPEP2: (cell type enhanced, 108.6 nCPM)
- DPEP2NB: (cell type enriched, 84.0 nCPM)
- DPM1: (cell type enhanced, 337.9 nCPM)
- DPP4 (dipeptidyl peptidase 4): (cell type enhanced, 238.1 nCPM)
- DPRX: (cell type enhanced, 7.4 nCPM)
- DSN1: (cell type enhanced, 90.2 nCPM)
- DUS2: (cell type enhanced, 74.4 nCPM)
- DUSP9: (group enriched, 1984.4 nCPM)
- EBI3: (cell type enhanced, 442.1 nCPM)
- ECH1: (cell type enhanced, 278.4 nCPM)
- EDARADD: (cell type enhanced, 62.2 nCPM)
- EDEM2: (cell type enhanced, 116.3 nCPM)
- EDF1: (cell type enhanced, 1387.6 nCPM)
- EFEMP1: (cell type enhanced, 1002.0 nCPM)
- EFHD1: (cell type enhanced, 426.3 nCPM)
- EFNA1: (cell type enhanced, 299.2 nCPM)
- EGFR: (cell type enhanced, 1481.8 nCPM)
- EHD3: (cell type enhanced, 88.3 nCPM)
- EIF2AK1: (cell type enhanced, 521.2 nCPM)
- EIF2B2: (cell type enhanced, 245.1 nCPM)
- EIF2S2: (cell type enhanced, 691.2 nCPM)
- EIF4G2: (cell type enhanced, 1414.9 nCPM)
- ELL: (cell type enhanced, 209.4 nCPM)
- EML2: (cell type enhanced, 183.0 nCPM)
- ENG (endoglin): (cell type enhanced, 673.5 nCPM)
- ENSG00000273291: (cell type enhanced, 12.5 nCPM)
- ENSG00000285880: (cell type enhanced, 1.1 nCPM)
- ENSG00000289724: (cell type enhanced, 2.5 nCPM)
- EOLA1 (endothelium and lymphocyte associated ASCH domain 1): (cell type enhanced, 84.0 nCPM)
- EOLA2: (cell type enhanced, 104.4 nCPM)
- EPAS1: (cell type enhanced, 996.6 nCPM)
- EPB41L3: (cell type enhanced, 542.6 nCPM)
- EPHB4: (cell type enhanced, 292.3 nCPM)
- EPO: (cell type enhanced, 3.1 nCPM)
- EPS8L1: (group enriched, 624.4 nCPM)
- ERGIC3: (cell type enhanced, 705.8 nCPM)
- ERVFRD-1 (endogenous retrovirus group FRD member 1, envelope): (cell type enriched, 906.4 nCPM)
- ERVH48-1: (group enriched, 95.8 nCPM)
- ERVV-1: (cell type enriched, 385.5 nCPM)
- ERVV-2: (cell type enriched, 133.2 nCPM)
- ERVW-1: (group enriched, 1171.4 nCPM)
- ESRP2: (cell type enhanced, 71.3 nCPM)
- ETV4: (cell type enhanced, 23.4 nCPM)
- ETV5: (cell type enhanced, 129.4 nCPM)
- EVA1A: (cell type enhanced, 208.5 nCPM)
- EVA1B (eva-1 homolog B): (cell type enhanced, 190.7 nCPM)
- EZR (ezrin): (cell type enhanced, 2089.8 nCPM)
- F5: (cell type enhanced, 73.1 nCPM)
- FAM120AOS: (cell type enhanced, 425.3 nCPM)
- FAM131A: (cell type enhanced, 54.9 nCPM)
- FAM13A: (cell type enhanced, 1030.2 nCPM)
- FAM156A (family with sequence similarity 156 member A): (cell type enhanced, 30.1 nCPM)
- FAM184A (family with sequence similarity 184 member A): (cell type enhanced, 794.3 nCPM)
- FAM43A: (cell type enhanced, 203.9 nCPM)
- FAM89A: (cell type enhanced, 293.6 nCPM)
- FANCE (FA complementation group E): (cell type enhanced, 61.6 nCPM)
- FAR2: (cell type enhanced, 641.0 nCPM)
- FARSA: (cell type enhanced, 122.8 nCPM)
- FBLN1: (cell type enhanced, 1557.0 nCPM)
- FBN2: (cell type enhanced, 379.5 nCPM)
- FBXL12: (cell type enhanced, 83.5 nCPM)
- FBXO27: (cell type enhanced, 44.0 nCPM)
- FBXO8: (cell type enhanced, 119.0 nCPM)
- FDX1: (cell type enhanced, 1367.3 nCPM)
- FEZ2: (cell type enhanced, 472.1 nCPM)
- FGD6: (cell type enhanced, 246.4 nCPM)
- FGF22: (cell type enhanced, 6.6 nCPM)
- FH: (cell type enhanced, 199.6 nCPM)
- FHDC1: (cell type enhanced, 196.3 nCPM)
- FICD: (cell type enhanced, 46.0 nCPM)
- FKBP4: (cell type enhanced, 276.5 nCPM)
- FLT1: (cell type enhanced, 1703.8 nCPM)
- FNTA (farnesyltransferase, CAAX box, subunit alpha): (cell type enhanced, 251.2 nCPM)
- FOLR1: (cell type enhanced, 325.2 nCPM)
- FOXI3: (cell type enhanced, 2.6 nCPM)
- FOXO4 (forkhead box O4): (group enriched, 314.3 nCPM)
- FRRS1: (cell type enhanced, 77.9 nCPM)
- FUCA1: (cell type enhanced, 250.6 nCPM)
- FURIN: (cell type enhanced, 119.0 nCPM)
- GAA: (cell type enhanced, 198.2 nCPM)
- GABARAPL1: (cell type enhanced, 1337.8 nCPM)
- GABRE: (cell type enhanced, 105.6 nCPM)
- GADD45G: (cell type enriched, 1977.2 nCPM)
- GALE: (cell type enhanced, 119.1 nCPM)
- GAR1: (cell type enhanced, 116.8 nCPM)
- GAS2L3: (cell type enhanced, 101.8 nCPM)
- GATA2: (cell type enhanced, 367.7 nCPM)
- GATA3: (cell type enhanced, 1534.3 nCPM)
- GBA1: (cell type enhanced, 19.0 nCPM)
- GCM1: (group enriched, 446.9 nCPM)
- GCNT4: (cell type enhanced, 44.2 nCPM)
- GDE1: (cell type enriched, 443.8 nCPM)
- GDF15: (cell type enhanced, 6139.3 nCPM)
- GDPD5: (cell type enhanced, 134.6 nCPM)
- GGH: (cell type enhanced, 882.3 nCPM)
- GH2: (group enriched, 20.5 nCPM)
- GINS2: (cell type enhanced, 71.6 nCPM)
- GJB7: (cell type enhanced, 14.9 nCPM)
- GLA: (cell type enhanced, 209.7 nCPM)
- GLDN: (group enriched, 334.1 nCPM)
- GLI3: (cell type enhanced, 332.2 nCPM)
- GLMP: (cell type enhanced, 81.4 nCPM)
- GMPPB: (cell type enhanced, 98.3 nCPM)
- GNA12: (cell type enhanced, 699.4 nCPM)
- GNAI1: (cell type enhanced, 280.5 nCPM)
- GOLT1A: (cell type enhanced, 41.2 nCPM)
- GORASP2: (cell type enhanced, 374.7 nCPM)
- GPATCH3: (cell type enhanced, 43.9 nCPM)
- GPC1: (cell type enhanced, 115.4 nCPM)
- GPC3 (glypican 3): (cell type enhanced, 229.7 nCPM)
- GPKOW: (cell type enhanced, 54.3 nCPM)
- GPR137: (cell type enhanced, 156.4 nCPM)
- GPR146: (cell type enhanced, 112.3 nCPM)
- GPR157: (cell type enhanced, 114.1 nCPM)
- GPR32: (group enriched, 2.7 nCPM)
- GPR87: (cell type enhanced, 315.8 nCPM)
- GPX3: (cell type enhanced, 2111.1 nCPM)
- GRAMD2A: (cell type enhanced, 210.7 nCPM)
- GRB7: (cell type enhanced, 152.5 nCPM)
- GREM2: (cell type enhanced, 885.6 nCPM)
- GRHL1: (cell type enhanced, 288.7 nCPM)
- GRINA: (cell type enhanced, 294.0 nCPM)
- GRIP1: (cell type enhanced, 964.9 nCPM)
- GRN: (cell type enhanced, 800.5 nCPM)
- GSDME: (cell type enhanced, 115.6 nCPM)
- GSE1: (cell type enhanced, 573.8 nCPM)
- GSKIP: (cell type enhanced, 151.4 nCPM)
- GSTA3: (cell type enhanced, 844.4 nCPM)
- GSTA4: (cell type enhanced, 644.9 nCPM)
- GULP1: (cell type enhanced, 860.5 nCPM)
- H2BC21 (H2B clustered histone 21): (cell type enhanced, 249.5 nCPM)
- H3C12: (cell type enhanced, 62.0 nCPM)
- HACL2: (cell type enhanced, 366.3 nCPM)
- HAP1: (cell type enhanced, 51.3 nCPM)
- HCLS1 (hematopoietic cell-specific Lyn substrate 1): (cell type enhanced, 201.4 nCPM)
- HDAC5: (cell type enhanced, 363.3 nCPM)
- HERPUD1: (cell type enhanced, 975.7 nCPM)
- HES2: (cell type enhanced, 141.4 nCPM)
- HEXA: (cell type enhanced, 74.0 nCPM)
- HEXB: (cell type enhanced, 625.3 nCPM)
- HEXIM1: (cell type enhanced, 594.0 nCPM)
- HIBADH: (cell type enhanced, 633.3 nCPM)
- HIC2: (cell type enhanced, 45.8 nCPM)
- HID1: (cell type enhanced, 60.0 nCPM)
- HMG20B: (cell type enhanced, 409.6 nCPM)
- HMGA1: (cell type enhanced, 789.5 nCPM)
- HMGB3: (cell type enhanced, 1664.9 nCPM)
- HMOX1: (cell type enhanced, 847.0 nCPM)
- HNRNPA1L3: (cell type enhanced, 65.3 nCPM)
- HNRNPH2: (cell type enhanced, 389.1 nCPM)
- HS6ST2: (cell type enhanced, 134.8 nCPM)
- HSD11B2: (cell type enhanced, 262.3 nCPM)
- HSD17B1: (cell type enriched, 107.1 nCPM)
- HSD3B1 (hydroxy-delta-5-steroid dehydrogenase, 3 beta- and steroid delta-isomerase 1): (cell type enhanced, 782.0 nCPM)
- HSPA13: (cell type enhanced, 95.3 nCPM)
- HSPA5: (cell type enhanced, 1846.5 nCPM)
- HSPA8: (cell type enhanced, 1639.9 nCPM)
- HSPB8: (cell type enhanced, 2162.3 nCPM)
- HSPBAP1 (HSPB1 associated protein 1): (cell type enhanced, 108.4 nCPM)
- HSPD1: (cell type enhanced, 1066.6 nCPM)
- HSPE1: (cell type enhanced, 894.0 nCPM)
- HYAL4: (cell type enhanced, 9.5 nCPM)
- ID2: (cell type enhanced, 760.6 nCPM)
- IDH2: (cell type enhanced, 766.3 nCPM)
- IFI6 (interferon alpha inducible protein 6): (group enriched, 2989.4 nCPM)
- IGDCC3: (cell type enhanced, 40.7 nCPM)
- IGF2: (cell type enhanced, 148.5 nCPM)
- IGF2BP3: (cell type enhanced, 240.3 nCPM)
- IGSF5: (cell type enriched, 304.9 nCPM)
- IGSF8: (cell type enhanced, 86.0 nCPM)
- IL10RB (interleukin 10 receptor subunit beta): (cell type enhanced, 71.6 nCPM)
- IL1RAPL2: (cell type enhanced, 153.2 nCPM)
- IL22RA2: (cell type enhanced, 3.4 nCPM)
- IL27: (group enriched, 33.5 nCPM)
- INHA: (cell type enhanced, 444.4 nCPM)
- INHBA: (cell type enhanced, 253.2 nCPM)
- INSL4: (cell type enriched, 5121.6 nCPM)
- INTS5: (cell type enhanced, 25.6 nCPM)
- ISCU: (cell type enhanced, 563.4 nCPM)
- ISL1: (cell type enhanced, 40.6 nCPM)
- ISM2: (cell type enhanced, 192.9 nCPM)
- ISYNA1: (cell type enhanced, 1148.8 nCPM)
- ITIH5: (cell type enhanced, 300.2 nCPM)
- JPT2 (Jupiter microtubule associated homolog 2): (cell type enhanced, 220.0 nCPM)
- KAT5: (cell type enhanced, 152.5 nCPM)
- KATNBL1: (cell type enhanced, 424.4 nCPM)
- KCNF1: (cell type enhanced, 10.4 nCPM)
- KCNG1: (cell type enhanced, 109.3 nCPM)
- KCNK5: (cell type enhanced, 67.2 nCPM)
- KCNN4: (cell type enhanced, 994.7 nCPM)
- KDELR1: (cell type enhanced, 437.8 nCPM)
- KDF1: (cell type enhanced, 38.3 nCPM)
- KIAA0040: (cell type enhanced, 585.6 nCPM)
- KISS1: (cell type enriched, 1419.6 nCPM)
- KMO: (cell type enhanced, 453.2 nCPM)
- KRT18: (cell type enhanced, 9371.6 nCPM)
- KRT23: (cell type enriched, 590.3 nCPM)
- KRT7: (cell type enhanced, 1377.9 nCPM)
- KRT8: (cell type enhanced, 6235.5 nCPM)
- KRT80: (cell type enhanced, 69.8 nCPM)
- KRTAP19-1: (cell type enriched, 3.5 nCPM)
- KRTAP19-5: (cell type enriched, 3.4 nCPM)
- KYNU: (cell type enhanced, 408.3 nCPM)
- L1TD1: (cell type enhanced, 24.6 nCPM)
- LAMP2: (cell type enhanced, 572.9 nCPM)
- LARGE2 (LARGE xylosyl- and glucuronyltransferase 2): (group enriched, 139.2 nCPM)
- LCMT1: (cell type enhanced, 205.7 nCPM)
- LEP: (group enriched, 582.7 nCPM)
- LGALS13: (cell type enriched, 590.0 nCPM)
- LGALS14: (cell type enriched, 100.4 nCPM)
- LGALS16: (cell type enriched, 1836.8 nCPM)
- LGALS8: (cell type enhanced, 235.7 nCPM)
- LGMN: (cell type enhanced, 585.3 nCPM)
- LGR4 (leucine rich repeat containing G protein-coupled receptor 4): (cell type enhanced, 615.9 nCPM)
- LIN28B (lin-28 RNA binding posttranscriptional regulator B): (cell type enhanced, 140.7 nCPM)
- LMAN2 (lectin, mannose binding 2): (cell type enhanced, 697.5 nCPM)
- LRATD1: (cell type enhanced, 222.4 nCPM)
- LRPAP1: (cell type enhanced, 857.3 nCPM)
- LRRC59: (cell type enhanced, 293.3 nCPM)
- LRTM1: (cell type enhanced, 34.3 nCPM)
- LSR: (cell type enhanced, 286.3 nCPM)
- LYPD3: (cell type enhanced, 1118.9 nCPM)
- LYPD5: (cell type enhanced, 35.6 nCPM)
- LYPLA1: (cell type enhanced, 543.6 nCPM)
- LYPLA2: (cell type enhanced, 77.6 nCPM)
- MAB21L3 (mab-21 like 3): (cell type enhanced, 35.2 nCPM)
- MAFF: (cell type enhanced, 607.3 nCPM)
- MAFK: (cell type enhanced, 112.9 nCPM)
- MAGEA4: (cell type enhanced, 37.6 nCPM)
- MAGEA8: (group enriched, 85.7 nCPM)
- MAGOH (mago homolog, exon junction complex subunit): (cell type enhanced, 280.2 nCPM)
- MAN1A2: (cell type enhanced, 912.5 nCPM)
- MAN1C1: (cell type enhanced, 283.8 nCPM)
- MANF: (cell type enhanced, 593.4 nCPM)
- MAOA: (cell type enhanced, 391.3 nCPM)
- MAP1LC3A: (cell type enhanced, 318.7 nCPM)
- MAP1LC3B: (cell type enhanced, 849.0 nCPM)
- MAP7D1 (MAP7 domain containing 1): (cell type enhanced, 174.5 nCPM)
- MB21D2: (cell type enhanced, 424.1 nCPM)
- MBD3: (cell type enhanced, 149.7 nCPM)
- MBNL3: (cell type enhanced, 448.4 nCPM)
- MCM2: (cell type enhanced, 30.4 nCPM)
- MCM5: (cell type enhanced, 79.5 nCPM)
- MDFI: (cell type enhanced, 130.8 nCPM)
- MEAK7: (cell type enhanced, 74.9 nCPM)
- MED8: (cell type enhanced, 109.2 nCPM)
- MESD: (cell type enhanced, 529.6 nCPM)
- MEST (mesoderm specific transcript): (group enriched, 1027.2 nCPM)
- METTL21C: (cell type enhanced, 2.1 nCPM)
- MFAP1: (cell type enhanced, 183.9 nCPM)
- MFAP5: (cell type enhanced, 318.9 nCPM)
- MFSD12: (cell type enhanced, 153.5 nCPM)
- MGAT1: (cell type enhanced, 620.6 nCPM)

Gene class: Elevated expression in Syncytiotrophoblasts (cell type)
